Gene list: Tosylphenylalanyl Chloromethyl Ketone
Species: Homo sapiens
Database: Harmonizome dataset CTD Gene-Chemical Interactions
Link: http://ctdbase.org/detail.go?type=chem&acc=D014108
Set type: chemical
Association: gene-chemical associations by manual literature curation
Measurement: association by literature curation

Genes (46):
BIRC3, HMOX1, IL6, CDKN1A, CTSD, ALPL, XIAP, ITGAM, TGFB1, NRG1, ALDH2, CCL2, NFKBIA, MMP9, CASP7, TNF, PTGS2, APOE, CETP, SOD2, AKT1, BIRC2, IL1A, NFKBIB, PLAU,
STAT3, CTNNB1, PDPK1, APOA1, RELA, IKBKG, TCF4, PARP1, BCL2, TP53, CASP3, IL1B, HAX1, IL17A, AIFM1, NFKB1, CXCL8, CASP9, STS, NOS2, NFE2L2
